# enlarged corpus epididymis

Organism: Mus musculus
Source: Mouse Genome Informatics, Mammalian Phenotype annotations of single-gene genotypes

increase in the average size of the body of the epididymis

Genes whose perturbation gives this phenotype (2):
- Hexb (hexosaminidase B): Hexb<tm1Grv>/Hexb<tm1Grv> PMID:9645704
- Gkap1 (G kinase anchoring protein 1): Gkap1<em1Feis>/Gkap1<em1Feis> PMID:31318116

Identifier: MP:0009256
Synonyms: increased corpus epididymis size
Parent terms: is a abnormal corpus epididymis morphology
